Organism: Homo sapiens
Source: ChEA3 tissue library, cervix
Content: genes co-expressed with the factor in samples of this tissue

Co-expressed genes (300):
FHL3, CCDC86, NLRP9, FGF17, AC005943.2, CGA, C10orf90, WIZ, MRGPRD, ZIC3, MMP23B, RBM15B, VEGFB, RPL23AP42, FTH1, CIZ1, WFDC10B, TMEM158, MUC2, MYO1G, GABRR2, OR7E7P, NID2, NTS, NOP53,
CHERP, CD99, NUS1P1, PLD3, CKS1BP3, MEF2D, HLA-U, RASIP1, PITPNA, AC234582.1, EIF3G, C11orf24, AC004057.1, KIAA2013, SLPI, RPL28, GLIS2, CES1, TTC24, MANEAL, PIGT, RASA3, PDE2A, ZNF358, CP,
PPAN-P2RY11, SYDE1, FAM32A, GAGE2E, TMEM45B, RP11-396M11.1, RPL13AP20, IFITM10, SEC13, HCG4B, SLC25A6, FOLR1, C8orf58, EEF2, ZBED3, UBXN1, PLP2, ALX1, HK2P1, MAGEA8, OR8D1, TRIM40, GARIN1A, AL109927.1, SORBS3,
CDC37, HYI, COL20A1, DAP, FOXC1, PGLS, STC1, CTDNEP1, SGTA, AC234582.2, RPL13P12, SLC39A6, UROC1, SLC38A5, LAMTOR1, GOLGA6B, BANF1P2, GPX1, CPNE9, SRM, GNMT, EPN1, SAMD1, SYVN1, MRPS2,
TEKTIP1, RNF167, UBQLN4, PRKAR1B, CERS2, SLC22A10, AGPAT2, PRDX5, SF3A2, SAMD10, ZFPL1, GPR142, HLA-K, ZNF689, H2AB3, RP11-212D19.4, FOXO4, DIO3, MED26, AC012314.1, AC012314.2, AC012314.3, AC012314.4, AC012314.5, AC012314.6,
HOXA11, TPSP2, RP11-113K21.3, ALG1L9P, ABCA10, SSTR1, TMEM11, CCNP, PRDX2, YIPF3, RPS4XP3, NUCB1, RUSF1, RPS2P5, KCND1, SF3B4, MUC1, NOB1, GAL, PRKCA, CYP2AC1P, RELA, RAB3IL1, CFB, PHETA1,
DOHH, CTD-2545M3.6, ALDOA, RPS28P7, TPBG, ELK1, UBE2I, PNCK, AC005077.14, CA5BP1, MACROD1, MSLNL, RP11-565P22.6, VWA5A, CSPG5, TMEM47, DLGAP4, FNDC8, ASPDH, CHRM3, ATF5, HOXC10, HES3, PLIN3, ZCCHC14,
RNF40, MCRIP2P1, RP11-434D2.9, MAZ, KCNE5, IL33R, SLX9, COL4A6, FURIN, RHOT1P1, LDLRAD3, RASGEF1C, PRCC, CRTC1, NDUFB7, SOX3, GPATCH4, TNRC18P2, AP000593.6, BORCS8-MEF2B, ZNF865, TMEM222, SPEF1, AC110602.1, NXPE2,
CCDC166, CORO7-PAM16, HMG20B, RPL29, ZBTB12, TCF3, ZYX, UBXN6, ZNF768, CDKN2B, GRK1, AC068134.10, BBLN, FXYD4, FKBP8, IER3, B3GAT3, ATXN2L, RAB41, C13orf42, EIF4EBP1, SSTR5, MTX1, P2RY11, B4GALT2,
SERPINF2, PRKCSH, RAD23A, TRIM74, CLU, BRPF1, TBC1D3C, C1QL1, KIAA0319, MARVELD1, ZNF408, PRPF19, PANX2, RP11-599J14.2, RP13-128O4.3, OTUD5, SLC5A11, CCDC71, SDF4, CRACD, FAM90A25P, AKAP8, SPATA25, SETD1A, AC006548.19,
MYG1, UBE2Q1, FARSA, CCNQ, RTRAF, TNNC2, SEZ6L2, GPS2, MED12, ADGRE5, APEX2, TUBA4A, RP11-51F16.9, RP11-274B21.5, OSBP2, AC018638.1, FKBP2, PSCA, LY6K, RP11-548K12.6, LMF1, UBAP2L, SHISAL1, XXBAC-BPG170G13.31, CXCR4,
WBP1LP2, UXT, SKOR1, SLC9A3, PEX10, SH2B1, UBQLN4P1, PAGE2B, BCL7B, PPP1R14B, BHLHE40, UBE2S, RBM10, SCAMP3, EVPLL, TFE3, KLK1, SLC19A1, CDA, ZNF653, POLD2, RPS28, RP11-295H24.3, ABHD17C, TBL1X

Transcription factor: HLX (H2.0 like homeobox)
